# Early SARS-CoV-2 Infection Events

Organism: Homo sapiens
Source: Harmonizome dataset Reactome Pathways 2024
Set type: pathway
Association: protein-pathway associations from curated pathways
Measurement: association by literature curation

Genes (37):
- ACE2 (angiotensin converting enzyme 2)
- AGRN (agrin)
- BECN1 (beclin 1)
- CHMP2A (charged multivesicular body protein 2A)
- CHMP2B (charged multivesicular body protein 2B)
- CHMP3 (charged multivesicular body protein 3)
- CHMP4A (charged multivesicular body protein 4A)
- CHMP4B (charged multivesicular body protein 4B)
- CHMP4C (charged multivesicular body protein 4C)
- CHMP6 (charged multivesicular body protein 6)
- CHMP7 (charged multivesicular body protein 7)
- CTSL (cathepsin L)
- DDX5 (DEAD-box helicase 5)
- FURIN (furin, paired basic amino acid cleaving enzyme)
- GPC1 (glypican 1)
- GPC2 (glypican 2)
- GPC3 (glypican 3)
- GPC4 (glypican 4)
- GPC5 (glypican 5)
- GPC6 (glypican 6)
- HAVCR1 (hepatitis A virus cellular receptor 1)
- HSPG2 (heparan sulfate proteoglycan 2)
- ISCU (iron-sulfur cluster assembly enzyme)
- MAP1LC3B (microtubule associated protein 1 light chain 3 beta)
- NRP1 (neuropilin 1)
- PIK3C3 (phosphatidylinositol 3-kinase catalytic subunit type 3)
- PIK3R4 (phosphoinositide-3-kinase regulatory subunit 4)
- RB1 (RB transcriptional corepressor 1)
- SDC1 (syndecan 1)
- SDC2 (syndecan 2)
- SDC3 (syndecan 3)
- SDC4 (syndecan 4)
- TMPRSS2 (transmembrane serine protease 2)
- UVRAG (UV radiation resistance associated)
- VCP (valosin containing protein)
- VHL (von Hippel-Lindau tumor suppressor)
- ZCRB1 (zinc finger CCHC-type and RNA binding motif containing 1)

Link: https://reactome.org/PathwayBrowser/#/R-HSA-9772572
